# OB olfactory fiber layer

Organism: Mus musculus
Source: Enrichr library Allen Brain Atlas
Set type: genes expressed above or below the brain average in a brain structure
Resource: http://www.brain-map.org/

Up-regulated or higher (301):
Abca1, Abca12, Abcb10, Ablim3, Ccr10, Acvr2b, Adcy8, Adgrf4, Aldob, Alk, Alx3, Ankdd1b, Ankrd60, Antxrl, Apoa1, Apold1, Apool, Aqp7, Arhgef16, Art1, Arv1, Arvcf, Asb9, Atf7, Atp1a2,
Bcl3, Best2, Bmp2, Bpifb4, Btg4, C10ORF2, C11ORF65, C11ORF84, C14ORF180, C15ORF27, C21ORF91, C2ORF82, C3ar1, C9ORF43, Casp2, Ccdc122, Ccin, Ccl11, Ccl24, Ccl25, Ccna1, Cd163, Cd38, Cd79b, Cd93,
Cdh4, Cdhr1, Cdk2, Cep57l1, Cfb, Cga, Cimap1c, Cldn5, Cldn7, Clptm1l, Cnn3, Col22a1, Col24a1, Col5a3, Col9a2, Colec12, Cpa6, Csn2, Csn3, Cst11, Ctbp2, Ctdsp1, Ctla4, Cxcr1, Cxcr4,
CYP21A2, CYP2J2, Derl3, Dlx2, Dnajc5g, Dnase1l3, Dntt, Dock7, Dusp2, Dynlt4, Efs, Egf, Elf1, Eomes, Esyt3, Fabp7, Fam184a, Fat4, Fbln2, Fbxl7, Fcer1g, Fcgr2b, Fgr, Fhit, Filip1l,
Foxd4, Frzb, Fstl5, Galm, Gcgr, Gcnt1, Gdpd4, Ggps1, Gng4, Gngt1, Got1l1, Gpsm1, Gpt2, Gstcd, Gucy2f, Guf1, Hadh, Hey2, Heyl, Hgd, Hormad1, Hpdl, Hyal4, Ifitm3, Ifna4,
Il13ra2, Il17d, Il1b, Inhba, Iqck, Irx4, Islr, Itga6, Itga7, Jarid2, Kank3, Kctd19, Kctd21, KIAA1804, Klk12, Klkb1, Kpna7, Lad1, Lama3, Lgals3bp, Lgr5, Lgr6, Lhfpl2, Lims2, Lrp4,
Ly6g5c, Ly86, Lypd4, Magt1, Map3k1, Mapk12, Mcoln3, Mctp1, Med8, Med9, Mmd2, Mmp25, Mpeg1, Mrgprg, Myo1g, Myocd, Myorg, Nfatc3, Nfkbil1, Nkg7, Nmb, Npffr2, Nrarp, Nrtn, Nt5c2,
Nt5e, Ntn4, Nudt16, Nuf2, Nyx, Omp, Opn1mw, Or10w1, Or13a1, Or1q1, Or4d6, Or4e2, Or4q3, Or9q1, Ormdl1, Osr2, Otop2, Otx1, P2ry12, Paqr6, Pcbp3, Pcdha6, Pcdhb5, Pdgfd, Pfn4,
Pgm2, Pitpnm3, Pkn2, Pknox1, Plce1, Plin1, Plin2, Pnmt, Pnrc2, Postn, Ppfibp1, Ppp3cc, Prdm14, Prim1, Prkaa2, Prkg2, Ptx4, Pwp1, Pygm, Rab20, Rasa2, Reg3g, Rgsl1, Ripor3, Rnase10,
Rnf183, Robo4, Rps27l, Sack1b, Sall1, Sall3, Scara5, Scyl2, Sdr42e1, Sec61b, Senp7, Serpinb12, Serpini2, Slc18a1, Slc22a13, Slc25a29, Slc25a35, Slc2a4, Slc30a10, SLCO1B3, Slf1, Sntb1, Sp8, Spo11, Spry4,
Stard6, Stoml3, Stxbp3, Syap1, Taf12, Tbpl2, Tbx6, Tgfbr1, Th, Thbd, Thbs2, Tlr1, Tlr2, Tmem117, Tmem168, Tmem229a, Tmprss11a, Tnfaip2, Tnfrsf13c, Tnfrsf19, Tnip3, Tnn, Trdn, Trem2, Trmt11,
Tspan15, Tspan4, Ttc28, Ttll9, Txnrd3, Uba7, Ugt2a1, UGT2B28, Vpreb3, Vsig2, Vsig8, Vtn, Vwa1, Wnt3, Wnt6, Wnt7a, Xrcc3, Zbtb48, Zdhhc18, Zfp36l2, Zfp518b, Zfp786, Zfp865, Zkscan14, Zkscan5,
ZNF729

Down-regulated or lower (300):
Abca2 Abca3 Ablim2 Acta1 Actb Actg2 Actr10 Actr3 Adam23 Adgrl3 Adprh Aff3 Agpat4 Agrn Akap11 Aldoa Ankrd46 Anln Ap3m1 Arhgap44 Arhgef3 Armc9 Armcx1 Arpc4 Arrdc3
Atp2a2 Atp5if1 Atp5mc3 Atp5po Bend6 Bin1 Bmpr2 Brms1l C19ORF66 Cab39 Hpca Camk2g Capzb Ccdc136 Ccdc6 Cer1 Chchd2 Chd4 Chid1 Clstn3 Cntnap1 Copg2 Cops6 Cox7a2l Csrp1
Ctsb Ctsd Cuedc2 Cyfip2 Dctn2 Ddx39a Dop1b Dusp26 Dvl1 E2f6 Edf1 Eef2 Eif3d Eif4g2 Eif4g3 Elmod1 Eml2 Endod1 Ephb2 Eppk1 Esd FAM127C Fam135b Fam98c Far1
Fastk Flii Flnb Flywch2 Fnbp1 Frmd5 G3bp2 Gabarapl1 Gabbr2 Gars1 Gas1 Gcn1 Gde1 Ghitm Glt8d1 Gmfb Gng11 Gng3 Gpr37 Grina Gsk3b Guk1 H2az1 Haghl Herc2
Hmx3 Hsp90aa1 Hspb7 Hspd1 Hspe1 Hsph1 Htr2c Idh3b Idh3g Ids Ik Ipo4 Iqsec1 Isca1 Itfg1 Kazn Kif1a Kif5c Kifc2 Klf7 Klhdc10 Klhdc2 Klhl11 Kndc1 Lilra5
Lmtk3 LOC728392 Lrpap1 Lrpprc Ltn1 Lynx1 Maea Magee1 Map3k12 Map4k2 Mapk8ip1 Mapt Mast1 Lpcat4 Mcrip2 Megf8 Mib2 Morn1 Mpi Mycbp2 Naca Nap1l2 Ncald Ncaph2 Nckap1
Ncs1 Ndufa12 Ndufa6 Ndufa9 Ndufs8 Ndufv2 Nefl Nop56 Npdc1 Npr2 Nsfl1c Nsg1 Nub1 Nudt11 Ogdh Ogfod1 Olig1 Omg Oprl1 Pafah1b1 Pank4 Papola Pcsk1n Pdcd6ip Pex5l
Pglyrp1 Pgm2l1 Phax Phf1 Plekhb2 Pmvk Ppp2r2c Praf2 Pkd1 Prrc2a Psmb1 Psmb7 Psmd1 Psmd7 Ptges3 Ptpn5 Ptprcap Puf60 Rab14 Rab6b Rabepk Ralgds Ranbp1 Rasgrf1 Reep5
Reps1 Ring1 Rnf112 Rnf130 Rnf14 Rnf208 Snurf Rp9 Rph3a Rpl10 Rpl13a Rpl19 Rpl26 Rpl27a Rpl6 Rpl7a Rplp0 Rps11 Rps16 Rps20 Rps24 Rps26 Rps27a RPS4Y1 Rps7
Sars1 Sart3 Scn2b Scoc Secisbp2 Serpinb6a Sez6l2 Sfxn3 Sgk1 Six3 Skp1 Slain1 Slc25a11 Slc30a9 Slc35h1 Slc72a1 Slc7a4 Slc9a1 Smarca2 Smchd1 Smyd2 Snap47 Snph Snx27 Socs5
Specc1 Sphkap Spock1 Spryd3 Ssr1 Sst Stim1 Stip1 Stmn2 Suclg1 Sult4a1 Sun1 Syp Tafa5 Tbl3 Tcea2 Tex2 Timm8b Tm2d3 Tmem59 Tmem59l Tmem63b Tmod2 Tnfrsf21 Tprg1l
Trappc6b Trim2 Trim3 Trim32 Trpc4ap Tspan2 Tspan7 Tspyl4 Ttc19 Ttc3 Tuba1b TUBA3E Tubb2a Tubb2b Ube2c Ube4b Ubr4 Uchl1 Uhmk1 Usp14 Vdac1 Vps41 Vti1b Wipi2 Wnt9a
